Gene set: lamellipodium organization
Species: Homo sapiens
Database: Harmonizome dataset GO Biological Process Annotations
Description: A process that is carried out at the cellular level which results in the assembly, arrangement of constituent parts, or disassembly of a lamellipodium. A lamellipodium is a thin sheetlike process extended by the leading edge of a crawling fibroblast; contains a dense meshwork of actin filaments. (Gene Ontology, GO_0097581)
Link: http://amigo.geneontology.org/amigo/term/GO:0097581
Set type: biological process
Association: gene-biological process associations from curated gene annotations
Measurement: association by literature curation

Genes (37):
ARHGEF7, RAC1, ABLIM3, PARVB, PXN, CDH13, ARHGEF6, SH2B1, NCKAP1, SPATA13, ARFIP2, SRGAP2, VAV3, RHOD, AJUBA, WASF2, NCK1, WHAMM, NUP85, CARMIL1, GOLPH3, KIT, VAV2, CYFIP1, MYO9B,
CTTN, SNX1, NCK2, CCDC88A, FGD4, WASF3, ABLIM1, ABI1, PTPRO, VCL, S1PR1, SNX2
